Organism: Homo sapiens
Source: Harmonizome dataset CCLE Cell Line Gene CNV Profiles
Set type: cell line
Association: gene-cell line associations by copy number variation of gene across cell lines
Measurement: copy number variation by microarray

High copy number (121):
- CHL1 (cell adhesion molecule L1 like)
- MIR9-1HG (MIR9-1 host gene)
- MIR9-1 (microRNA 9-1)
- RHBG (Rh family B glycoprotein)
- MEF2D (myocyte enhancer factor 2D)
- PKD1L2 (polycystin 1 like 2 (gene/pseudogene))
- DHX33 (DEAH-box helicase 33)
- SLX1A (structure-specific endonuclease subunit SLX1A)
- SULT1A4 (sulfotransferase family 1A member 4)
- SLX1B (structure-specific endonuclease subunit SLX1B)
- LOC613038
- SLX1B-SULT1A4 (SLX1B-SULT1A4 readthrough (NMD candidate))
- BOLA2 (bolA family member 2)
- SULT1A3 (sulfotransferase family 1A member 3)
- LOC388242
- LOC606724 (coronin 1A pseudogene)
- BOLA2B (bolA family member 2B)
- SLX1A-SULT1A3 (SLX1A-SULT1A3 readthrough (NMD candidate))
- SMG1P2 (SMG1 pseudogene 2)
- PRB1 (proline rich protein BstNI subfamily 1)
- TBC1D3P2 (TBC1 domain family member 3 pseudogene 2)
- CD160 (CD160 molecule)
- TBX2 (T-box transcription factor 2)
- LINC02875 (long independently transcribed non-coding RNA 2875)
- NACA2 (nascent polypeptide associated complex subunit alpha 2)
- INTS2 (integrator complex subunit 2)
- TBX4 (T-box transcription factor 4)
- EFCAB3 (EF-hand calcium binding domain 3)
- MRC2 (mannose receptor C-type 2)
- MED13 (mediator complex subunit 13)
- CACNA1D (calcium voltage-gated channel subunit alpha1 D)
- BRIP1 (BRCA1 interacting DNA helicase 1)
- RNF115 (ring finger protein 115)
- LOC100289230 (uncharacterized LOC100289230)
- CHD1 (chromodomain helicase DNA binding protein 1)
- TLK2 (tousled like kinase 2)
- METTL2A (methyltransferase 2A, tRNA N3-cytidine)
- DCP1A (decapping mRNA 1A)
- BCAS3 (BCAS3 microtubule associated cell migration factor)
- TRIM37 (tripartite motif containing 37)
- STOX2 (storkhead box 2)
- MATN3 (matrilin 3)
- FAT1 (FAT atypical cadherin 1)
- GUSBP15 (GUSB pseudogene 15)
- TRAPPC11 (trafficking protein particle complex subunit 11)
- RWDD4 (RWD domain containing 4)
- CLDN22 (claudin 22)
- CLDN24 (claudin 24)
- ING2 (inhibitor of growth family member 2)
- LOC389247
- CDKN2AIP (CDKN2A interacting protein)
- TCIM (transcriptional and immune response regulator)
- ANKRD37 (ankyrin repeat domain 37)
- UFSP2 (UFM1 specific peptidase 2)
- LRP2BP (LRP2 binding protein)
- PDLIM3 (PDZ and LIM domain 3)
- CFAP96 (cilia and flagella associated protein 96)
- CCDC110 (coiled-coil domain containing 110)
- HEPACAM2 (HEPACAM family member 2)
- ACSL1 (acyl-CoA synthetase long chain family member 1)
- MIR3945 (microRNA 3945)
- LOC731424
- SLED1 (proteoglycan 3, pro eosinophil major basic protein 2 pseudogene)
- CIBAR1P2 (CIBAR1 pseudogene 2)
- WWC2-AS2 (WWC2 antisense RNA 2)
- MMD (monocyte to macrophage differentiation associated)
- DCTD (dCMP deaminase)
- IGFBP6 (insulin like growth factor binding protein 6)
- TLR3 (toll like receptor 3)
- LINC01093 (long independently transcribed non-coding RNA 1093)
- HELT (helt bHLH transcription factor)
- LINC00290 (long independently transcribed non-coding RNA 290)
- SORBS2 (sorbin and SH3 domain containing 2)
- THAP1 (THAP domain containing 1)
- SFRP1 (secreted frizzled related protein 1)
- MTNR1A (melatonin receptor 1A)
- SOAT2 (sterol O-acyltransferase 2)
- CASP3 (caspase 3)
- CENPU (centromere protein U)
- GTF2H2B (general transcription factor IIH subunit 2B (pseudogene))
- SMA4
- SMN2 (survival of motor neuron 2, centromeric)
- SMN1 (survival of motor neuron 1, telomeric)
- SERF1A (small EDRK-rich factor 1A)
- SERF1B (small EDRK-rich factor 1B)
- MIR4469 (microRNA 4469)
- RNF170 (ring finger protein 170)
- LOC728175
- MGC45800
- GINS4 (GINS complex subunit 4)
- GOLGA7 (golgin A7)
- CFAP97 (cilia and flagella associated protein 97)
- SLC25A4 (solute carrier family 25 member 4)
- TRIML2 (tripartite motif family like 2)
- SNX25 (sorting nexin 25)
- ZFP42 (ZFP42 zinc finger protein)
- TRIML1 (tripartite motif family like 1)
- FLJ38576 (uncharacterized LOC651430)
- F11 (coagulation factor XI)
- CHRNA6 (cholinergic receptor nicotinic alpha 6 subunit)
- WWC2 (WW and C2 domain containing 2)
- ENPP6 (ectonucleotide pyrophosphatase/phosphodiesterase 6)
- F11-AS1 (F11 antisense RNA 1)
- HOOK3 (hook microtubule tethering protein 3)
- GPAT4 (glycerol-3-phosphate acyltransferase 4)
- TNS2 (tensin 2)
- IRF2 (interferon regulatory factor 2)
- IDO1 (indoleamine 2,3-dioxygenase 1)
- MIR1305 (microRNA 1305)
- KLKB1 (kallikrein B1)
- CYP4V2 (cytochrome P450 family 4 subfamily V member 2)
- MIR486-1 (microRNA 486-1)
- NKX6-3 (NK6 homeobox 3)
- LOC339975 (uncharacterized LOC339975)
- WDR35 (WD repeat domain 35)
- ADAM2 (ADAM metallopeptidase domain 2)
- LOC100130964 (ADAM metallopeptidase domain 3A-like)
- ADAM18 (ADAM metallopeptidase domain 18)
- IDO2 (indoleamine 2,3-dioxygenase 2)
- FAM149A (family with sequence similarity 149 member A)
- POTEA (POTE ankyrin domain family member A (gene/pseudogene))

Low copy number (79):
KLRG1, MKKS, MTAP, GCNT2, JAG1, RSAD2, ATL2, CMPK2, SLX4IP, CEBPD, SNAI2, UBE2V2, MCM4, CLXN, DAAM1, PPDPFL, ARHGEF38, ARHGAP10, PRKDC, ATG7, SPIDR, CAB39L, GLI3, FAM216B, SLC15A5,
DNAJC15, MYLK2, TPX2, ID1, MIR3193, HCK, DUSP15, BCL2L1, COX4I2, FOXS1, HM13-AS1, CCM2L, COLEC12, MCTS2, LTBP1, HM13, LINC00028, TM9SF4, POFUT1, PDRG1, TTLL9, PLAGL2, TSPYL3, XKR7, MIR4500HG,
COMMD7, DEFB124, REM1, DEFB123, DEFB119, DEFB121, DEFB122, DEFB118, MAPRE1, C20orf203, KIF3B, ASXL1, MIR548O2, BPIFB2, BPIFA2, BPIFA4P, BPIFB6, BPIFB3, LOC149950, BPIFA1, BPIFB1, DNMT3B, RORA, ROMO1, NFS1,
SNTA1, DEFB116, BPIFA3, SUN5

Gene set: LCLC97TM1
disease: carcinoma, large cell (Cell Line Ontology, CLO_0007283)
